laminin receptor activity (GO:0005055)
Homo sapiens, miEAA, GO Annotations indirect mature

microRNAs (18):
hsa-miR-10a-5p, hsa-miR-1909-3p, hsa-miR-214-3p, hsa-miR-761, hsa-miR-195-5p, hsa-miR-6722-3p, hsa-miR-328-5p, hsa-miR-3144-5p, hsa-miR-6887-5p, hsa-miR-6825-5p, hsa-miR-6510-5p, hsa-miR-3619-5p, hsa-miR-634, hsa-miR-4530, hsa-miR-6795-5p, hsa-miR-7109-5p, hsa-miR-6885-5p, hsa-miR-16-5p
